# PIK3R1

Organism: Homo sapiens
Source: miEAA, miRTarBase mature

microRNAs (67):
hsa-let-7a-5p hsa-miR-103a-3p hsa-miR-107 hsa-miR-1202 hsa-miR-126-3p hsa-miR-1277-5p hsa-miR-128-3p hsa-miR-1285-3p hsa-miR-1343-3p hsa-miR-143-3p hsa-miR-155-5p hsa-miR-15a-5p hsa-miR-15b-5p hsa-miR-16-5p hsa-miR-190a-3p hsa-miR-195-5p hsa-miR-21-5p hsa-miR-218-1-3p hsa-miR-221-3p hsa-miR-23a-3p hsa-miR-23b-3p hsa-miR-29a-3p hsa-miR-29b-3p hsa-miR-302a-5p hsa-miR-3187-5p
hsa-miR-329-3p hsa-miR-362-3p hsa-miR-3658 hsa-miR-376a-3p hsa-miR-3924 hsa-miR-3941 hsa-miR-3972 hsa-miR-424-5p hsa-miR-4317 hsa-miR-448 hsa-miR-4524a-5p hsa-miR-4524b-5p hsa-miR-455-5p hsa-miR-4643 hsa-miR-466 hsa-miR-4755-3p hsa-miR-4789-3p hsa-miR-4789-5p hsa-miR-4793-5p hsa-miR-486-5p hsa-miR-487a-3p hsa-miR-497-5p hsa-miR-5006-5p hsa-miR-5007-5p hsa-miR-5011-5p
hsa-miR-503-5p hsa-miR-5189-5p hsa-miR-542-3p hsa-miR-5580-3p hsa-miR-603 hsa-miR-612 hsa-miR-646 hsa-miR-6721-5p hsa-miR-6742-3p hsa-miR-6783-3p hsa-miR-6838-5p hsa-miR-6852-5p hsa-miR-6860 hsa-miR-7856-5p hsa-miR-8485 hsa-miR-924 hsa-miR-939-3p
